response to fatty acid
Sus scrofa, Gene Ontology annotations

Any process that results in a change in state or activity of a cell or an organism (in terms of movement, secretion, enzyme production, gene expression, etc.) as a result of a fatty acid stimulus.

Identifier: GO:0070542
Parent terms: is a response to lipid; is a response to oxygen-containing compound
Child terms with annotated genes: cellular response to fatty acid (7); response to arachidonate (2)
Aspect: biological process
Evidence codes: IEA electronic annotation; ISS sequence or structural similarity

Genes annotated directly (4):
- ILDR1 (immunoglobulin like domain containing receptor 1): involved in, IEA
- FOXO1 (forkhead box O1): involved in, ISS
- SOX9 (SRY-box transcription factor 9): involved in, IEA; ISS
- FOXO3 (forkhead box O3): involved in, IEA

Further genes annotated to more specific terms (7):
PDK4, KCNK4, OR51E2, PDK3, NR1H4, FFAR1, KCNK10
